lipase inhibitor activity (GO:0055102)
Mus musculus, miEAA, GO Annotations indirect mature

microRNAs (6):
- mmu-miR-324-3p
- mmu-miR-329-3p
- mmu-miR-362-3p
- mmu-miR-5129-5p
- mmu-miR-541-5p
- mmu-miR-669n
